# small intestine Peyer's patch

Organism: Mus musculus
Source: Alliance of Genome Resources curated wild-type expression
Aspect: anatomical structure

Genes expressed here (1):
- Ptprc (protein tyrosine phosphatase receptor type C): (TS28, immunohistochemistry) PMID:18195351

Identifier: EMAPA:35782
Parent terms: is a Peyer's patch; part of small intestine
